IGHV3-23 (Homo sapiens): relations recorded in curated interaction databases

IGHV3-23 interacts with IGHG1 (IntAct) [PMID 15174051]; SNCA (IntAct) [PMID 31270237].